MPO Gene-Phenotype Associations
Organism: Mus musculus (genes given as human orthologs)
Source: Harmonizome
observed phenotypes of transgenic mice collected from mouse phenotyping studies

enlarged seminiferous tubules: AR, ARX, EHD4, KDM4D, NOS2
  increased diameter of the tubules in the testes where spermatogenesis occurs (Mammalian Phenotype Ontology, MP_0006308)
reversion by mitotic recombination: KIT, MBP
  cross-over event between sequences containing mutant and wild-type alleles during DNA replication in a heterozygote resulting in cells with two wild-type alleles (Mammalian Phenotype Ontology, MP_0003175)
absent meckel's cartilage: DLX5, DLX6, ECE1, EDNRA
  absence of this cartilage bar in the mandibular arch that forms a temporary supporting structure in the embryonic mandible; gives rise to middle ear bones and sphenomandibular and anterior malleolar ligaments (Mammalian Phenotype Ontology, MP_0004439)
absent acrosome: AGFG1, GOPC, RXRB, TBC1D20, TMF1, ZPBP
  mature spermatozoa lack the cap-like structure at the anterior end of the sperm head that produces enzymes needed for egg penetration (Mammalian Phenotype Ontology, MP_0008839)
increased alpha-fetoprotein level: FAH
absent efferent ductules of testis: EMX2, PAX2, PAX8
  absence of the small seminal ducts that lead from the testis to the head of the epididymis (Mammalian Phenotype Ontology, MP_0004729)
abnormal female meiosis i arrest: TERB1, HORMAD1, MARF1, SPIN1
  any anomaly in the process in which oocytes stop at the diplotene stage of meiosis I and lie dormant, often for long periods of time (Mammalian Phenotype Ontology, MP_0010767)
abnormal urine nucleoside level: APRT, PNP, UPP1
  any change in the urinary level of glycosylamines consisting of a nucleobase bound to a ribose or deoxyribose sugar via a beta-glycosidic linkage, including cytidine, uridine, adenosine, guanosine, thymidine and inosine and deoxynucleosides (Mammalian Phenotype Ontology, MP_0011477)
absent hippocampus stratum oriens: PAFAH1B1
kidney collecting duct atrophy: APRT, AQP2
  acquired diminution of the size of the kidney collecting ducts associated with wasting as from death and reabsorbtion of cells, diminished cellular proliferation, decreased cellular volume, pressure, ischemia, malnutrition, reduced function or malfunction, or hormonal changes (Mammalian Phenotype Ontology, MP_0011844)
decreased corticospinal tract size: CELSR3, L1CAM, NMNAT2
  reduced size of the corticospinal fibers that arise from the pyramidal cells within the cerebral cortex layer V of the precentral motor area, the premotor area and the postcentral gyrus, then descend into and through the medulla to form the lateral corticospinal tract and the anterior corticospinal tract (Mammalian Phenotype Ontology, MP_0012484)
increased susceptibility to kidney reperfusion injury: ADORA1, CR1L, SMAD3, TGFB1
  an increased likelihood or extent of damage to the kidney when the blood supply is restored after a period of ischemia (Mammalian Phenotype Ontology, MP_0004041)
absent nasal capsule: OTX2, PCSK6
  absence of the cartilage around the developing nasal cavity of the embryo (Mammalian Phenotype Ontology, MP_0008384)
dilated cochlea: FGF3, SLC26A4, SOX2
  the luminal space of the cochlea is increased in volume or area, usually with an increase in contained fluid (Mammalian Phenotype Ontology, MP_0004493)
increased erythropoietin level: ANK1, ATP4A, EDN2, EPAS1
  greater fluid or tissue concentration of a sialic acid-containing glycoprotein hormone that enhances erythropoiesis and participates in wound healing; it is formed in the kidney and liver and can be detected in plasma and urine (Mammalian Phenotype Ontology, MP_0011287)
absent mesangial cell: NOTCH2, PDGFB, PDGFRB
  absence of the phagocytic cells in the capillary tuft of the renal glomerulus, normally interposed between endothelial cells and the basement membrane in the central or stalk region of the tuft (Mammalian Phenotype Ontology, MP_0011429)
abnormal uterine artery morphology: IL15, KLK3, NOS2
  any structural anomaly of the branch of the internal iliac artery that supplies the uterus and the upper part of the vagina (Mammalian Phenotype Ontology, MP_0003995)
decreased t helper 1 cell number: CD274, TBX21
  reduced number of the subset of the type of T-helper cell whose cytokine production favors cellular immune responses and delayed type hypersensitivity (Mammalian Phenotype Ontology, MP_0008087)
increased forebrain apoptosis: ICMT, VAC14
  increase in the number of cells of the forebrain undergoing programmed cell death (Mammalian Phenotype Ontology, MP_0012504)
decreased brain zinc level: SLC30A3
  reduction in the amount of zinc present in the brain tissue (Mammalian Phenotype Ontology, MP_0009617)
axial skeleton hypoplasia: CSGALNACT1, FGFRL1, BPNT2, NKX3-2
  underdevelopment or reduced size in the skeletal elements of the trunk, usually due to reduced cell number (Mammalian Phenotype Ontology, MP_0000071)
decreased susceptibility to induced retinal damage: PLAT
  reduced or absent pathological changes in the retina due to chemical or mechanical agents (Mammalian Phenotype Ontology, MP_0003455)
abnormal branching involved in trachea morphogenesis: FGF10, FGFR2, NPAS3, RDH10
  anomaly in the process in which the two main branches of the trachea is generated and organized (Mammalian Phenotype Ontology, MP_0011025)
abnormal placental labyrinth villi morphology: ERVFRD-1, ESX1, GCM1, LLGL2
  any structural anomaly of the vascularized and branched structures arising from the rodent trophoblast-derived epithelium that allow an increase its surface area for the efficient exchange of nutrients and wastes between the maternal and fetal circulation (Mammalian Phenotype Ontology, MP_0011522)
abnormal dorsal spinal root morphology: CACNA2D2, CD86, DST, LAMA4, LBX1, RUNX3
  any structural anomaly of the posterior bundle of nerves emerging from the spinal cord to join with the anterior/ventral nerve bundle at each spinal cord segment to form one of the 31 paired peripheral nerves (Mammalian Phenotype Ontology, MP_0003994)
thin adrenal cortex: ANXA1, NR3C1
  reduced thickness of the thick outer layer of the adrenal gland that produces and secretes steroid hormones such as corticosterone, estrone and aldosterone (Mammalian Phenotype Ontology, MP_0008302)
decreased sertoli cell phagocytosis: ELMO1, MERTK
  decreased phagocytic activity of testicular Sertoli cells (Mammalian Phenotype Ontology, MP_0009853)
failure of secondary bone resorption: COL1A1, CSF1R, CNMD, OSTM1, TCIRG1
  inability to degrade the organic and inorganic phases of bone by absorption, usually by the abnormal function or by absence of osteoclasts (Mammalian Phenotype Ontology, MP_0000064)
skin detachment: LAMC2
  loss of sections of skin either spontaneously or after gentle handling (Mammalian Phenotype Ontology, MP_0009827)
abnormal stomach squamous epithelium morphology: KEAP1, KITLG, TP63, TTC7A
  any structural anomaly of the scaly epithelial layer of the stomach (Mammalian Phenotype Ontology, MP_0000472)
